# regulation of protein localization to cell leading edge

Organism: Rattus norvegicus
Source: Gene Ontology annotations
Aspect: biological process
Evidence codes: ISO sequence orthology

Any process that modulates the frequency, rate or extent of protein localization to cell leading edge.

Genes annotated directly (1):
- Ednra (endothelin receptor type A): involved in, ISO

Further genes annotated to more specific terms (2):
Cfl1, Ripor2

Identifier: GO:1905871
Synonyms: regulation of protein localisation in cell leading edge; regulation of protein localisation to cell leading edge; regulation of protein localization in cell leading edge
Parent terms: is a regulation of protein localization
Regulates: regulates protein localization to cell leading edge
Child terms with annotated genes: negative regulation of protein localization to cell leading edge (1); positive regulation of protein localization to cell leading edge (1)
